# Delta24(24-1) sterol reductase activity

Organism: Sus scrofa
Source: Gene Ontology annotations
Aspect: molecular function
Evidence codes: IBA biological aspect of ancestor; IEA electronic annotation

Catalysis of the reaction: ergosterol + NADP+ = ergosta-5,7,22,24(24(1))-tetraen-3beta-ol + H+ + NADPH.

Genes annotated directly (1):
- DHCR24 (24-dehydrocholesterol reductase): enables, IBA; IEA

Identifier: GO:0000246
Synonyms: D24(24-1)-sterol reductase activity; sterol delta-24(28) methylene reductase activity; sterol delta-24(28) reductase activity
Parent terms: is a oxidoreductase activity, acting on the CH-CH group of donors, NAD or NADP as acceptor
